tryptamine CTD 00001466
Homo sapiens, Enrichr library DSigDB

Set type: genes related to a drug: targets, kinase assay hits, perturbation signatures and literature links
Resource: http://tanlab.ucdenver.edu/DSigDB/DSigDBv1.0/

Genes (19):
- APOBEC3G (apolipoprotein B mRNA editing enzyme catalytic subunit 3G)
- CYP1A2 (cytochrome P450 family 1 subfamily A member 2)
- CYP2A6 (cytochrome P450 family 2 subfamily A member 6)
- GRK2 (G protein-coupled receptor kinase 2)
- HTR1B (5-hydroxytryptamine receptor 1B)
- HTR1D (5-hydroxytryptamine receptor 1D)
- HTR1E (5-hydroxytryptamine receptor 1E)
- HTR1F (5-hydroxytryptamine receptor 1F)
- HTR2A (5-hydroxytryptamine receptor 2A)
- HTR2B (5-hydroxytryptamine receptor 2B)
- HTR2C (5-hydroxytryptamine receptor 2C)
- HTR5A (5-hydroxytryptamine receptor 5A)
- HTR7 (5-hydroxytryptamine receptor 7)
- MAP4K2 (mitogen-activated protein kinase kinase kinase kinase 2)
- NFKB1 (nuclear factor kappa B subunit 1)
- SLC6A2 (solute carrier family 6 member 2)
- SLC6A3 (solute carrier family 6 member 3)
- SLC6A4 (solute carrier family 6 member 4)
- TAAR1 (trace amine associated receptor 1)
